Organism: Homo sapiens
Source: Harmonizome dataset Pathway Commons Protein-Protein Interactions
Set type: interacting protein
Association: protein-protein associations from low-throughput or high-throughput protein-protein interaction data
Measurement: association by data aggregation

Genes (671):
TAOK1, STAT6, GOLIM4, STK38, PMF1, CDK5, ACTN1, FNBP1L, ABR, ATP6V1A, ARHGEF9, VPS35, FEN1, RALA, ARHGEF17, PIK3R1, ARHGAP25, URGCP, LAMTOR3, ARHGAP17, LEMD3, ERBIN, LAMP2, DUSP3, CISD2,
SNX6, VTA1, BCAP31, ABI1, ACTC1, OSBPL8, SNAPIN, VPS16, LAMP1, STX7, PRKAB1, SCYL1, WASHC3, TRAPPC4, RSU1, STAT5B, ARHGAP26, MAPK13, VPS4B, BLOC1S1, PLD1, MAP2K4, ARL6IP1, RHEB, USO1,
NSF, SEPTIN10, IRF9, WASHC4, ARFRP1, STARD8, PDCD4, ARHGAP9, SMC4, SMC3, ARHGAP12, ARHGAP45, ANKFY1, CHMP4B, VSNL1, PSEN1, AP3D1, JAK1, MARCKSL1, SPC25, RAB9A, DLC1, ATG3, SSRP1, GDI2,
VRK1, TGFBR1, SYK, CKAP5, SPTAN1, PLXNB2, OSBPL3, MYL12A, RABL6, MCF2, HAX1, ARHGEF6, KHDRBS1, SYDE2, MAD2L1, VPS26A, RDX, VAV1, STEAP3, NKIRAS2, LIN7C, CDIPT, LRRC57, IST1, AGK,
YKT6, CIB1, STX3, PDS5B, HAP1, RAB25, TRIM28, ACTBL2, ARHGAP35, GRIK5, RAB43, ARHGEF3, TRIP10, SEL1L, PRKAR2A, CDK1, TJP2, MYH14, ARHGAP23, PCTP, OSBP, NCAPG, FAM13A, ARHGAP44, FIG4,
ACSF2, FGD2, RPS6KA1, GET4, BAIAP2, EXOC7, MSN, PLIN3, MTOR, DYNLRB1, SRP54, VPS37B, COPZ1, CD44, ARHGEF10L, CLDN3, YIF1A, STARD7, A2M, GOSR1, PDS5A, EHD1, GPRC5A, TBC1D1, ARAP1,
TMED1, TRIO, EPHB2, WDFY3, ARFGEF2, ITGA3, NGF, ERGIC2, PLEK2, RAB18, NACA, CAND1, GM2A, VAMP3, ACTR2, TLN1, DOP1B, TAGLN2, NAAA, PPP2R2A, GRIN3A, KPNB1, ATP6V1B2, SYNJ2BP, VAC14,
APPL2, SCAMP1, DYNC1LI1, ARHGEF7, HIP1, SGK3, GRIK3, TTC19, CLCN7, PTP4A1, SACM1L, SNX13, ARHGAP40, CDC42SE2, WASHC5, STX12, CD9, ACTA2, CFL1, MYL6B, PSAP, ACTG2, CHN1, HLA-A, PLEC,
ARL15, ZW10, WASH2P, AP3M1, STOML2, BIN1, DOCK5, STX4, PHLDA3, GSK3B, MOSPD2, CDC42BPB, ATP6V1C2, MYO1D, ELMO3, PACSIN2, FGD1, TUBGCP2, MVB12A, DYNC1LI2, SEPTIN9, RALBP1, SRGAP2, XPO4, CLTC,
TM9SF1, MX1, SCAMP2, GRIK1, SNF8, SNX2, MAP2K3, CD46, PICK1, DCTN2, RPRD1B, SRP72, MCF2L, TAP2, VPS18, XPOT, SEC61B, WASHC2C, CAB39, PIK3R2, ARHGAP31, RASGRF2, ECT2, ELMOD2, COPE,
SNX15, LSG1, PTGFRN, ACTA1, ITGA2, MYO9B, DNM1L, RIC8A, KIF5B, SRGAP1, PLA2G4A, VPS29, RRAS2, PLEKHA1, SMAD2, ILK, CUX1, EXOC4, ITGB1, WLS, VPS25, VPS33B, GBA1, SMAD1, OPHN1,
USP9X, TAGAP, SEPTIN11, RANGAP1, SLK, CALR, PPP2R1B, DTNBP1, TBC1D10B, VPS28, CLN5, ATP6V0C, SRP14, AP3B1, SDF4, CTSA, SLC30A9, ARHGAP36, COG4, RABL2A, RAB35, ARAP3, CDC42, ARF6, NCSTN,
RB1, GOLPH3L, GOLPH3, PLEKHF2, NEK9, COPB2, RHOB, GRIK4, EXOC6, GRIN2A, SH3GL2, PIK3R4, UBC, AP2M1, ARHGEF12, BLOC1S2, IQGAP1, STXBP2, RANBP1, ELMO1, ZFPL1, RAB5B, VAV3, NEU1, SNX12,
RRAS, SYDE1, ARHGEF26, PTPN1, ERGIC1, CHP1, TRAPPC3, TBC1D4, RAP1GDS1, RAP1A, SHD, ACTB, CPLX1, VPS39, RAB1A, RIN1, MAGED2, CASK, VPS51, NF2, SPTBN1, RAB3GAP2, ARCN1, HGS, EXOC3,
TAP1, SNX3, FLNC, TNFAIP8, TNK1, SNX9, RAB2A, AKAP13, ATP6V1D, SNAP29, SEC61A1, ARL8B, CDC23, COG5, STAT5A, LANCL1, GADD45GIP1, FBXO6, CDC42BPG, NEDD1, PDZD8, GBF1, VPS33A, FLII, SRGAP3,
FLNB, MAP3K11, ARHGEF4, TELO2, MYOF, RPS6KA3, RHOT1, SNX5, MAP1S, LDHA, ZWILCH, GOLT1B, PLEKHG2, PPT1, SCAMP4, OCRL, PPM1B, RPS6KA4, SELENBP1, RBX1, TBC1D15, PTK2B, KLC4, PRKAA1, ARAF,
ARHGAP30, HTT, TXLNA, ATP6V1H, DEPDC7, PHLDA2, ATP6V1E1, ITSN1, TRAPPC5, VAV2, KALRN, GOSR2, OBSCN, MON2, MYO6, ARAP2, ACTG1, UNC93B1, RAP2B, ARF1, ARL5A, TPD52, ARL2, ERBB3, ANAPC7,
DGKQ, GNAQ, ADRM1, AP3S1, MYH9, SNX7, MCM2, ITGB4, EGFR, RAB8A, SCARB2, HAUS1, INPP5B, REPS1, RAB5C, PRKDC, RAB21, SARNP, FLNA, AP2A1, SRP68, WDFY1, MAPK14, STAT3, AP2A2,
ARF5, RAB1B, TAOK3, KTN1, TBC1D17, NET1, PITPNM1, SAMHD1, HIP1R, SNTB2, SEPTIN8, GNA13, AP1S1, GMIP, ARHGAP39, NAA15, EPB41L5, STK39, ACAP2, STX18, ARHGAP20, RUFY1, STAM, ARHGAP15, EPB41L2,
RAC1, ARHGEF18, MAPK3, FGD3, KIF11, COG3, DYNLL1, GALC, SOS2, SNX27, ARHGAP18, ARHGAP11A, AP2B1, NIBAN2, SCFD2, IPO7, RPS6KA5, NF1, ARHGAP5, IFIT5, RHOF, RHOT2, SFT2D2, GNA11, SCAMP3,
ARHGEF1, PPP1CA, DOCK1, BNIP1, ARHGAP8, GRIK2, SNX8, TBC1D9B, GAPVD1, MAP4, DYNC1I2, GRIN1, PGAM5, SEPTIN7, DLG4, EXOC1, VAPA, SNX4, STXBP3, EXOC8, ARHGAP6, ARHGAP22, EHD4, MAPKAPK2, MAP2K2,
GRIN2B, ERLIN2, FAM13B, GRIN2D, RACGAP1, SEC61G, NAGLU, SKP1, CSNK2A2, SEPTIN2, SNX17, CSNK1D, SOS1, GOPC, ARHGAP11B, VAPB, ARHGDIG, LRBA, CALM1, CHEK1, KLC2, PTPN6, BCR, PITPNA, TTI1,
MYL6, TIAM2, FGD4, COPB1, PTPN9, ARHGAP19, SH3GLB1, ELMO2, GOLGA7, TIAM1, GRTP1, PRKAG1, STARD13, ARHGAP1, SEC31A, CLASP2, CDK11A, VPS11, GRIN2C, NRAS, ARFGEF1, NAPA, SH2D3A, HOOK2, TSC1,
RAB13, LYN, CD81, DNM2, PTK2, RAB11A, RAC2, CLPB, RAB5A, SNAP23, PCYOX1, SIGMAR1, SEC22B, SMAD4, EML4, ARHGEF2, VPS45, ARHGAP33, SNX14, SH3BP1, VASP, VPS52, OSBPL11, NTRK1, G3BP1,
RINT1, CHMP6, CAPZA1, CHN2, ARHGEF16, USE1, HOOK1, RHOC, HLA-B, RHOA, RMND1, ACTN4, NAPG, MOB1B, ANXA9, KLC1, SH3GLB2, ABO, MVP, OXSR1, ITGA6, ANXA11, KNTC1, DIAPH1, RAB7A,
MAPK1, SMC1A, FERMT1, GTPBP1, ANXA6, PLEKHG5, NEK6, MAPK8, CLTA, ARHGDIA, SNX1, IQGAP2, BLOC1S4, ITPK1, ECSIT, HAUS3, PRRC1, ARHGAP28, ARHGAP4, NGEF, VPS36, TSG101, EXOC5, ATR, CSK,
EXOC2, DEPDC1B, STX17, ARHGAP24, ROCK1, RALB, XPO7, RACK1, EXPH5, ARHGEF11, STX5, CPNE1, STAT1, EZR, LRRFIP1, RAB20, TGFBRAP1, CNN2, ARHGAP29, CSE1L, NUDC

Gene list: RHOG
ras homolog family member G. This gene encodes a member of the Rho family of small GTPases, which cycle between inactive GDP-bound and active GTP-bound states and function as molecular switches in signal transduction cascades. Rho proteins promote reorganization of the actin cytoskeleton and regulate cell shape, attachment, and motility. The encoded protein facilitates translocation of a functional guanine nucleotide exchange factor (GEF) complex from the cytoplasm to the plasma membrane where ras-related C3 botulinum toxin substrate 1 is activated to promote lamellipodium formation and cell migration. Two related pseudogene have been identified on chromosomes 20 and X. [provided by RefSeq, Aug 2011] (NCBI Entrez Gene Database, 391)
Link: http://www.ncbi.nlm.nih.gov/gene/391
